detoxification of zinc ion
Xenopus tropicalis, Gene Ontology annotations

Any process that reduces or removes the toxicity of zinc ion. These include transport of zinc away from sensitive areas and to compartments or complexes whose purpose is sequestration of zinc ion.

Identifier: GO:0010312
Parent terms: is a detoxification of inorganic compound; part of stress response to zinc ion
Aspect: biological process
Evidence codes: IBA biological aspect of ancestor

Genes annotated directly (3):
- slc30a1 (solute carrier family 30 member 1): involved in, IBA
- slc30a10 (solute carrier family 30 member 10): involved in, IBA
- LOC101730999 (probable zinc transporter protein DDB_G0282067): involved in, IBA
